response to dsRNA
Gallus gallus, Gene Ontology annotations

Any process that results in a change in state or activity of a cell or an organism (in terms of movement, secretion, enzyme production, gene expression, etc.) as a result of a double-stranded RNA stimulus.

Identifier: GO:0043331
Synonyms: response to double-stranded RNA
Parent terms: is a response to nitrogen compound
Child terms with annotated genes: response to exogenous dsRNA (18); cellular response to dsRNA (7)
Aspect: biological process
Evidence codes: IBA biological aspect of ancestor

Genes annotated directly (1):
- TLR3 (toll like receptor 3): involved in, IBA

Further genes annotated to more specific terms (19):
LOC121106526, IFIH1, PDE12, RIOK3, A0A8V0Y5K4, A0A8V0YIF6, IFNW1, LOC768614, A0A8V0YIQ0, ZAP1, TICAM1, IFNKL1, IFNA3, LOC776018, LOC100858177, TMEM173, MUL1, CGAS, A0A8V0Y5L9
